Gene list: hops complex
Organism: Homo sapiens
Source: Harmonizome dataset COMPARTMENTS Text-mining Protein Localization Evidence Scores
Set type: cellular component
Association: protein-cellular component associations from automated text-mining of biomedical literature
Measurement: association by text-mining
A multimeric protein complex that associates with the vacuolar membrane, late endosomal (multivesicular body) and lysosomal membranes. HOPS is a tethering complex involved in vesicle fusion. (Gene Ontology, GO_0030897)

Genes (33):
- VPS16 (VPS16 core subunit of CORVET and HOPS complexes)
- VIPAS39 (VPS33B interacting protein, apical-basolateral polarity regulator, spe-39 homolog)
- VPS39 (VPS39 subunit of HOPS complex)
- VPS33A (VPS33A core subunit of CORVET and HOPS complexes)
- VPS33B (VPS33B late endosome and lysosome associated)
- VPS11 (VPS11 core subunit of CORVET and HOPS complexes)
- FHIP1B (FHF complex subunit HOOK interacting protein 1B)
- VPS18 (VPS18 core subunit of CORVET and HOPS complexes)
- CLEC16A (C-type lectin domain containing 16A)
- HOOK2 (hook microtubule tethering protein 2)
- EGOT (eosinophil granule ontogeny transcript)
- VPS41 (VPS41 subunit of HOPS complex)
- HOOK3 (hook microtubule tethering protein 3)
- VPS8 (VPS8 subunit of CORVET complex)
- NSF (N-ethylmaleimide sensitive factor, vesicle fusing ATPase)
- GABARAPL2 (GABA type A receptor associated protein like 2)
- HOOK1 (hook microtubule tethering protein 1)
- STX17 (syntaxin 17)
- GABARAP (GABA type A receptor-associated protein)
- UVRAG (UV radiation resistance associated)
- RAB32 (RAB32, member RAS oncogene family)
- VTI1B (vesicle transport through interaction with t-SNAREs 1B)
- USE1 (unconventional SNARE in the ER 1)
- RDX (radixin)
- MSN (moesin)
- PI3 (peptidase inhibitor 3)
- ST8SIA2 (ST8 alpha-N-acetyl-neuraminide alpha-2,8-sialyltransferase 2)
- EZR (ezrin)
- RAB1A (RAB1A, member RAS oncogene family)
- SNAP23 (synaptosome associated protein 23)
- UBE2H (ubiquitin conjugating enzyme E2 H)
- NPC1 (NPC intracellular cholesterol transporter 1)
- M6PR (mannose-6-phosphate receptor, cation dependent)
